Organism: Mus musculus
Source: Enrichr library Allen Brain Atlas
Set type: genes expressed above or below the brain average in a brain structure
Resource: http://www.brain-map.org/

Up-regulated or higher (301):
Abraxas1, Acap1, Acsbg1, Actbl2, Acyp1, Adam12, Adam17, Adam29, Adcy7, Adgrg6, Aebp1, Ahnak, Aldob, Alpi, Angpt4, Ankk1, Ankrd44, Anxa1, Ap1s2, Apln, Apoh, Aqp2, Arhgap5, Asgr2, Asrgl1,
Atm, Atp7b, Atp8b3, Atpsckmt, B3gnt5, Bfsp1, Birc3, Bmp2, Btn2a2, C11ORF86, C16ORF70, C19ORF38, C19ORF40, C1ORF185, C3ar1, Card11, Casp4, Casq2, Catsperb, Cavin1, Cbln3, Cd163, Cd3d, Cd84, Cdc25a,
Cdh19, Cecr2, Cimap1c, Cip2a, Cited1, Ckmt2, Cnot6, Col18a1, Col1a1, Col24a1, Cpa4, Crls1, Crygc, Csf2ra, Cst5, Cst6, CXORF23, Depdc1b, Diaph3, Dmrtb1, Dsg1a, Edn1, Edn2, Ednra, Enam,
Ephb1, Ermap, Exd1, Fabp4, Fam180a, Fam3b, Fancc, Fat4, Fcgrt, Fgf23, Fgfbp1, Fgg, Fxyd4, Fzd1, Galnt4, Gbp2, Gdf10, Gipc2, Gkn2, Gli3, Gnat1, Gnat2, Gng13, Gpr15, Gxylt1,
Gys2, Has2, Haus7, Hepacam, Hgd, Higd1c, HIST2H2BF, Hmgcll1, Hyal4, Icam2, Ifna4, Il18r1, Il1f10, Il1rl1, Il2ra, Ildr1, Invs, Iqcf5, Itgb3bp, Kcnk5, Kcnq4, Kel, KIAA1751, KIF4A, Kirrel1,
Sco1, Kitl, Krt16, Krt36, Krt79, L3mbtl4, Nrl, Lcn6, Lgals4, Lipc, Litaf, LOC100507656, Lrig3, Lrrc19, Ly6g6d, Lyg1, Lyl1, Mab21l1, Med1, Mei1, Mfng, Mmp20, Mmp27, Mrc2, Mrgprx3-ps,
MRGPRX4, Ms4a3, Msrb3, Mtnr1b, Mynn, Myocd, Napsa, Nat8, Nek2, Nek3, Neurod1, Neurod4, Nherf4, Nid1, Nid2, Ninj2, Ninl, Nkain3, Nsun3, Nt5c2, Nudt5, Nup35, Nup42, Opn1sw, Or10s1,
Or13d1, Or1b1, OR1L6, Or2b11, OR3A3, Or4b1, Or4k2, Or51a7, Or51d1, Or5i1, Or6f1, Or8i2, Parp10, Parp12, Pbk, Pcdh7, Pcdhb5, Pcp2, Pdcd2l, Pex7, Pf4, Pfas, Pfkfb1, Pfn4, Phldb2,
Pign, Pigv, Pim3, Pla2g4b, Plxdc1, Pole, Polr2c, Pop7, Popdc3, Pou4f2, Ppil4, Ppp1r35, Pramel13, Prkag3, Prkd1, Prmt6, Prpf4, Prr16, Prss27, Ptprm, Pygm, Rasgrp2, Rassf10, Rdm1, Rgr,
Rhbdl2, Ripor3, Rnase10, Rnase11, Rnase12, Rnf111, Rnf144a, Rpe65, Rpp25, S100a14, S100a6, Samd11, Sema3f, Sema7a, Septin1, Septin12, Serpina7, Serpinb13, Spic, Serpinh1, Sh2d4a, Shb, Slc10a2, Slc38a11, Slc47a1,
Slc6a20b, Slco2a1, SLFN12L, Smc2, Smpdl3b, Sox14, Sox17, Spata22, Spata25, Spink5, Spopl, Spsb2, Stk33, Svopl, Sycp1, Tas2r131, Tbpl2, Tceal7, Tcf7l2, Tes, Thbs2, Timp4, Tmem129, Tmem45b, Tnfrsf11a,
Tnfrsf18, Tnfsf15, Tpbg, Tram1l1, Trappc6a, Trim47, Tspo2, Ttn, Txndc8, Tyrp1, Ube2l6, Ucp1, Upk2, Upk3a, Vamp7, Vax1, Vezf1, Vsig10l, Vtn, Wbp2nl, Wfdc9, Wnt5b, Wrn, Xpnpep2, Yars2,
Zic3

Down-regulated or lower (300):
Abhd12b, Actn4, Akr1b1, Alg2, Alkbh8, Anapc13, Ankrd13d, Ankrd28, Anks3, Ap1g1, Ap3b1, Arhgdia, Arhgdig, Armc6, Arpc1a, Arpc5, Ascc2, Aspdh, Atp11b, Atp6v1a, Rad54l, Azin1, B3galnt1, Bbox1, Bbs7,
Bcat2, Bcl2l2, Bpifb1, C12ORF10, C15ORF57, C17ORF80, C19ORF43, C19ORF47, C1ORF85, C21ORF59, C22ORF23, C5ORF30, Cacnb1, Cacng4, Cant1, Cbx5, Ccdc117, Ccdc81, Cd1d1, Cdc34, Cep55, Cetn3, Cfap68, Cish, Cmpk1,
Cnot1, Cnot6l, Cntfr, Cntn1, Col2a1, Coro1c, Crh, Crim1, Crtc3, Cs, Ctss, Cul4b, Cwc22, Cyb5b, Cyc1, Cyp51, Dctn4, Ddx39a, Dhx30, Dmtf1, Dnaja4, Dnajb4, Dpysl5, Drc10, Ech1,
Eef1b2, Egln2, Ehd2, Eif2b2, Eif2b4, Eif2s1, Emd, Enox1, Entpd5, Entrep1, Epm2aip1, Erap1, Evi2b, Exoc7, Exosc2, Fabp3, Fabp5, Fads1, Fads3, Fah, Fam53a, Fcf1, Fdft1, Fdps, Fermt2,
Fgd2, Fgf3, Fhad1, Fis1, Gabrb1, Gabrg1, Gas2l1, Gas2l3, Glo1, Gps1, Gtf2a1, Gtf2h2, Gtf2i, Gtf3c2, Gtf3c5, Gtf3c6, Haus8, Hmgxb3, Homer2, Hsd17b10, Ift52, Il4, Ilkap, Ip6k2, Ipo13,
ISY1-RAB43, Jpt1, Kcne4, Kcnv2, Kif23, Kin, Krt84, Larp1, Lgals12, Lig1, Lin9, Lmo7, LOC102288414, Lrrc55, Lsm10, Mab21l2, Maco1, Mafk, Maob, Mcm4, Mcrs1, Med10, Mkln1, Morn4, Mrm2,
Mrps23, Mrps31, Mms19, Msx2, Mthfr, Mtmr6, Mttp, Mtx2, Myo5b, MZT2A, Nagk, NAT6, Ndufa7, Ndufb9, Nfatc1, Nhp2, Nin, Nit2, Nme3, Nmur1, Noc3l, Nol3, Nucb2, Olfml1, Ormdl3,
Osgin1, Ostc, Parn, Parp8, Pcdha7, Pcgf1, Pcyox1, Pecr, Peli1, Pex5, Pik3r4, Pkig, Plbd1, Plod2, Pmepa1, Pnma2, Pnpla2, Poc1a, Polr3c, Pou5f2, Ppcdc, Ppp1r2, Prelid3b, Prkag2, Ptdss2,
Ptp4a3, Ptrh2, Rab22a, Rab3b, Rbm14, Retreg1, Rexo2, Rin2, Riox2, Rnf121, Rpl18a, Rpl30, Rpl37a, Rpn1, Rps10, Rps12, Rps28, RSPH3, Rtn4rl1, Saa1, Sav1, Scarb1, Sec16a, Sec63, Sema5a,
Sf3a1, Sgip1, Sh3kbp1, Shmt1, Slc16a4, Slc25a17, Slc25a35, Slc26a8, Slc35b3, Slc7a5, Slit2, Sltm, Snca, Snrnp27, Snrpd2, Snx10, Spata7, Spcs2, Srbd1, Stard3nl, Stmn1, SULT1C3, Syt4, Taf6, Tarm1,
Tbck, Terf1, Tfcp2, Timcc, Timm22, Tkt, Tmed4, Tmeff1, Tmem183a, Tmem186, Tmem209, Tmlhe, Tmpo, Tomm6, Top3b, Trappc2l, Trappc5, Trex1, Trhde, Trpc5, Tsen34, Ttl, Txndc11, Txndc5, Txndc9,
Ube2a, Ube2q2, Ubl5, Use1, Usp21, Utp18, Utrn, Vma22, Vps11, Vps28, Vps35, Wdr46, Wdr47, Wdr74, Xirp2, Yap1, Ybx1, Zdhhc5, Zfp3, Zfp410, Zfp661, Zfp879, Zhx1, Zmym3, ZNF25

Set: Inferior colliculus, external nucleus
